Brain Diseases, Metabolic, Inherited
Homo sapiens, DisGeNET, curated associations

UMLS: C0752107
Class: Disease or Syndrome

Associated genes (4):
- FOLR1 (folate receptor alpha): score 0.30; CTD; 1 papers
- GLUL (glutamate-ammonia ligase): score 0.30; CTD; 1 papers
- SCO2 (synthesis of cytochrome C oxidase 2): score 0.30; CTD; 1 papers
- NDUFAF2 (NADH:ubiquinone oxidoreductase complex assembly factor 2): score 0.30; CTD; 1 papers
